# eukaryotic translation initiation factor 3 complex, eIF3m

Organism: Arabidopsis thaliana
Source: Gene Ontology annotations
Aspect: cellular component
Evidence codes: IBA biological aspect of ancestor; IEA electronic annotation

An eukaryotic translation initiation factor 3 complex that contains the PCI-domain protein eIF3m.

Genes annotated directly (2):
- AT5G15610 (Proteasome component (PCI) domain protein): part of, IEA
- AT3G02200 (Proteasome component (PCI) domain protein): part of, IEA

Genes annotated directly: part of, IBA (4):
AT2G46290, EIF2, EIF3A, TRIP-1

Identifier: GO:0071541
Synonyms: eIF3m-containing eukaryotic translation initiation factor 3 complex
Parent terms: is a eukaryotic translation initiation factor 3 complex
